Phenotype: increased circulating interleukin-10 level
Species: Mus musculus
Database: Mouse Genome Informatics, Mammalian Phenotype annotations of single-gene genotypes
Description: increase in the amount in the blood of a cytokine produced by a variety of cell types, including T-cells, monocytes, dendritic cells and epithelial cells that exerts a variety of effects on immunoregulation and inflammation
Identifier: MP:0008593
Synonyms: increased circulating CSIF-10 level; increased circulating cytokine synthesis inhibitory factor level; increased circulating IL-10 level; increased circulating IL10 level
Parent terms: is a abnormal circulating interleukin-10 level; is a increased circulating interleukin level

Genes whose perturbation gives this phenotype (25):
- Apex1 (apurinic/apyrimidinic endonuclease 1): Apex1<tm1Cur>/Apex1<+> PMID:16936011
- Ccl2 (C-C motif chemokine ligand 2): Ccl2<tm1Rol>/Ccl2<tm1Rol> PMID:19641038
- Clec4a2 (C-type lectin domain family 4, member a2): Clec4a2<tm1Yiw>/Clec4a2<tm1Yiw> PMID:18204462
- Cyrib (CYFIP related Rac1 interactor B): Cyrib<m1Ivdi>/Cyrib<m1Ivdi> PMID:31285585
- Dusp1 (dual specificity phosphatase 1): Dusp1<tm1Lex>/Dusp1<tm1Lex> PMID:16424221; Dusp1<tm1Brv>/Dusp1<tm1Brv> PMID:16380512
- Fos (Fos proto-oncogene, AP-1 transcription factor subunit): Fos<tm6.1Wag>/Fos<tm6.1Wag> PMID:21119595
- Foxp3 (forkhead box P3): Foxp3<tm1Tch>/Y PMID:16275384
- fpw: fpw/fpw PMID:19513787
- Il6 (interleukin 6): Il6<tm1Poli>/Il6<tm1Poli> PMID:8666893
- Itgal (integrin alpha L): Itgal<tm1Mak>/Itgal<tm1Mak> PMID:12847222
- Itln1 (intelectin 1 (galactofuranose binding)): Itln1<em1Cya>/Itln1<em1Cya> PMID:29619269
- Mir146 (microRNA 146): Mir146<tm1.1Bal>/Mir146<tm1.1Bal> PMID:21555486; Mir146<tm2.1Bal>/Mir146<tm2.1Bal> PMID:21555486
- Nfil3 (nuclear factor, interleukin 3, regulated): Nfil3<tm1Pbro>/Nfil3<tm1Pbro> PMID:24442434
- Olr1 (oxidized low density lipoprotein (lectin-like) receptor 1): Olr1<tm1Meht>/Olr1<tm1Meht> PMID:17478727
- Osmr (oncostatin M receptor): Osmr<tm1Mtan>/Osmr<tm1Mtan> PMID:24695736
- Pcsk1 (proprotein convertase subtilisin/kexin type 1): Pcsk1<tm1Dfs>/Pcsk1<tm1Dfs> PMID:22396549
- Pip4k2c (phosphatidylinositol-5-phosphate 4-kinase, type II, gamma): Pip4k2c<tm1b(KOMP)Wtsi>/Pip4k2c<tm1b(KOMP)Wtsi> PMID:27313209
- Prf1 (perforin 1 (pore forming protein)): Prf1<tm1Sdz>/Prf1<tm1Sdz> PMID:15069016
- Ptpn6 (protein tyrosine phosphatase, non-receptor type 6): Ptpn6<me-B2>/Ptpn6<me-B2> PMID:21435452
- Sirt3 (sirtuin 3): Sirt3<tm1.1Fwa>/Sirt3<tm1.1Fwa> PMID:21856199
- Sting1 (stimulator of interferon response cGAMP interactor 1): Sting1<em1Jmin>/Sting1<+> PMID:28951494
- Tbk1 (TANK-binding kinase 1): Tbk1<tm1.1Lex>/Tbk1<tm1.1Lex> PMID:20651301
- Tfpi2 (tissue factor pathway inhibitor 2): Tfpi2<tm1Dgen>/Tfpi2<tm1Dgen> PMID:30254643
- Tlr7 (toll-like receptor 7): Tlr7<em2Anu>/Tlr7<+> PMID:35477763; Tlr7<em2Anu>/Y PMID:35477763
- Tnfaip8l2 (tumor necrosis factor, alpha-induced protein 8-like 2): Tnfaip8l2<tm1Yhcn>/Tnfaip8l2<tm1Yhcn> PMID:18455983
